Gene list: HP_PROGRESSIVE_HEARING_IMPAIRMENT
Species: Homo sapiens
Database: MSigDB 2026.2.Hs, Human Phenotype Ontology
Description: Progressive hearing impairment. A form of hearing impairment that remains stable over time. [https://orcid.org/0000-0002-0736-9199, PMID:40407660]
Exact source: HP:0001730

Members (62):
ABCD3, ACTG1, ALMS1, ARSG, ATP1A3, DIAPH1, DMXL2, FGF3, GATA3, GFER, GIPC1, GOSR2, GRXCR1, GSDME, IARS2, KMT2D, LARS2, LRP12, MCM2, MIR96, MPZ, MPZL2, MT-CO1, MT-CO2, MT-CO3,
MT-CYB, MT-ND1, MT-ND5, MT-ND6, MT-TC, MT-TF, MT-TH, MT-TK, MT-TL1, MT-TL2, MT-TQ, MT-TS1, MT-TS2, MT-TV, MT-TW, MYH14, MYO3A, MYO6, NDUFA1, NLRP3, NOTCH2NLC, NUTM2B-AS1, OPA1, P2RX2, PEX11B,
POLR3GL, POU3F4, RILPL1, SCD5, SERPINB6, SLC30A9, SYNE4, TBC1D24, TIMM8A, TPRN, TWNK, WFS1
